# Glutaric Aciduria 2

Organism: Homo sapiens
Source: Rat Genome Database disease ontology annotations
Evidence codes: IAGP association of genotype and phenotype

Genes annotated directly (1):
- ETFA (electron transfer flavoprotein subunit alpha): IAGP from ClinVar; IAGP from ClinVar PMID:12815589; IAGP from ClinVar PMID:1430199; 7 more

Identifier: DOID:9001253
Synonyms: Glutaric acidemia 2 A; GLUTARIC ACIDEMIA TYPE 2A
Parent terms: is a multiple acyl-CoA dehydrogenase deficiency; is a Glutaric Aciduria
